Charcot-Marie-Tooth disease type 6
Rattus norvegicus, Alliance of Genome Resources disease annotations

A Charcot-Marie-Tooth disease that is characterized by early-onset optic atrophy resulting in progressive visual loss and peripheral axonal sensorimotor neuropathy with highly variable age at onset and severity.

Identifier: DOID:0080068
Synonyms: Charcot-Marie-Tooth disease 6; CMT6; hereditary motor and sensory neuropathy type 6; hereditary motor and sensory neuropathy, type VI; hereditary motor and sensory neuropathy VI; HEREDITARY MOTOR AND SENSORY NEUROPATHY WITH OPTIC ATROPHY
Parent terms: is a Charcot-Marie-Tooth disease
Evidence codes: IEA electronic annotation

Associated genes (4):
- Pdxkl1 (pyridoxal kinase like 1): implicated via orthology, IEA based on PDXK (Hsa)
- Pdxk (pyridoxal kinase): implicated via orthology, IEA based on PDXK (Hsa)
- Mfn2 (mitofusin 2): implicated via orthology, IEA based on MFN2 (Hsa)
- Slc25a46 (solute carrier family 25, member 46): implicated via orthology, IEA based on SLC25A46 (Hsa), Slc25A46a (Dme), Slc25A46b (Dme), Slc25a46 (
